# EPSILON-VINIFERIN

Organism: Homo sapiens
Source: Probes & Drugs

Targets (4):
- PTGS2 (prostaglandin-endoperoxide synthase 2): biochemical pActivity 5.47
- ACE (angiotensin I converting enzyme): biochemical pActivity 4.5
- PTGS1 (prostaglandin-endoperoxide synthase 1): biochemical pActivity 5.04
- MAOA (monoamine oxidase A): cellular pActivity 4.71
